# aplasia/hypoplasia of the testes

Organism: Homo sapiens
Source: Harmonizome dataset HPO Gene-Disease Associations
Set type: phenotype
Association: gene-phenotype associations by mapping disease genes to disease phenotypes
Measurement: association by data aggregation

Absence or underdevelopment of the testes. (Human Phenotype Ontology, HP_0010468)

Genes (43):
- ARL6 (ARF like GTPase 6)
- ARX (aristaless related homeobox)
- ATRX (ATRX chromatin remodeler)
- B3GNT1
- BBS1 (Bardet-Biedl syndrome 1)
- BBS10 (Bardet-Biedl syndrome 10)
- BBS12 (Bardet-Biedl syndrome 12)
- BBS2 (Bardet-Biedl syndrome 2)
- BBS4 (Bardet-Biedl syndrome 4)
- BBS5 (Bardet-Biedl syndrome 5)
- BBS7 (Bardet-Biedl syndrome 7)
- BBS9 (Bardet-Biedl syndrome 9)
- CEP290 (centrosomal protein 290)
- CTDP1 (CTD phosphatase 1)
- CUL4B (cullin 4B)
- CUL7 (cullin 7)
- CYP11B1 (cytochrome P450 family 11 subfamily B member 1)
- DCAF17 (DDB1 and CUL4 associated factor 17)
- DKC1 (dyskerin pseudouridine synthase 1)
- DNAJC19 (DnaJ heat shock protein family (Hsp40) member C19)
- FEZF1 (FEZ family zinc finger 1)
- GDF6 (growth differentiation factor 6)
- GLI3 (GLI family zinc finger 3)
- GNRHR (gonadotropin releasing hormone receptor)
- HDAC8 (histone deacetylase 8)
- HS6ST1 (heparan sulfate 6-O-sulfotransferase 1)
- HSPG2 (heparan sulfate proteoglycan 2)
- IFT27 (intraflagellar transport 27)
- KDM5C (lysine demethylase 5C)
- LHCGR (luteinizing hormone/choriogonadotropin receptor)
- LZTFL1 (leucine zipper transcription factor like 1)
- MKKS (MKKS centrosomal shuttling protein)
- MKS1 (MKS transition zone complex subunit 1)
- PHGDH (phosphoglycerate dehydrogenase)
- PQBP1 (polyglutamine binding protein 1)
- RAB18 (RAB18, member RAS oncogene family)
- SLC39A4 (solute carrier family 39 member 4)
- TACR3 (tachykinin receptor 3)
- TBC1D20 (TBC1 domain family member 20)
- TRIM32 (tripartite motif containing 32)
- TTC8 (tetratricopeptide repeat domain 8)
- WDPCP (WD repeat containing planar cell polarity effector)
- WDR11 (WD repeat domain 11)

Link: http://compbio.charite.de/hpoweb/showterm?id=HP:0010468
